Organism: Homo sapiens
Source: Harmonizome dataset Phosphosite Textmining Biological Term Annotations
Set type: biological term
Association: protein-biological term associations by occurrence of biological term in abstracts of publications describing phosphosite on protein
Measurement: association by text-mining

Genes (540):
CHEK2, PDE4B, MAPKAPK2, LAT, FER, PRKCQ, CUL5, GRIN2B, POLR2A, RICTOR, SOX9, PPP1R1B, RYR2, STK3, KCNH2, SDC4, IQGAP1, DIXDC1, APP, PFN1, KCNE3, NCOA3, FLT3, DDR1, FXYD1,
PA2G4, PTBP1, KDR, RARA, IKBKB, LCP2, YBX1, TGFBR2, SMAD3, SMTNL1, NR5A2, ESR2, TCF3, RASGRF1, SMAD9, SYN3, CCNE1, BRSK1, WNK4, PLCG2, TNIK, PPARGC1A, FBXO43, MAF, STAT3,
GYS1, PPP1R14A, HSP90AB1, GABRA1, ACACB, HSPB6, AKT3, THRA, MYL12B, SCNN1A, SH3GL1, TCF7L2, CRHR1, INSR, RPS6, CHEK1, GJA1, MAP2K1, RAN, PCNA, PGR, AURKC, USP4, GABRG2, NR3C1,
MCM7, ELK1, PTPN11, WWOX, HSPA1A, FOXO1, DSP, RPS6KA3, FOSL1, PRKN, SHC1, STMN1, RPS6KA5, RPH3A, GRIN1, MAPK8, GSK3B, RGS10, H2AX, SLC12A3, SORBS3, CAMK2B, SNRNP70, GSTP1, STAT2,
ATP7A, TOP2A, SF3B1, GJB1, FLI1, MSN, DAB1, CEP250, GABBR2, RBL2, DPYSL2, KCNK18, MAP2K4, PDE5A, L1CAM, SSB, CDK2, LIMK2, SYN1, ORC2, BMF, SGK1, RPA2, BCL2, PTMA,
SNCA, CDC25C, ATM, BMP15, TP53, BIRC5, TPM1, PAK1, PSMC5, CD22, KCNA2, PTPN5, PRKCZ, PPP1R2, VASP, RRAS, HSP90AA1, GRB2, PTPRE, GRIA1, AQP2, ATXN1, STRAP, RUNX3, ESPL1,
PIN1, CSN1S1, CTNNB1, ZFHX3, KCNJ1, MACROH2A1, SCG2, TBC1D4, KIT, CDK1, FGFBP1, KSR1, MAPK7, PRKD2, SPIN1, SIRT1, CNN3, NOS1, CFTR, ATF2, PALLD, AXIN1, FBXO4, PDHA1, MAPK9,
RLIM, TAGLN2, TBL1X, ATP5F1B, STK4, PDE4C, PRKAA2, SLC12A5, NEUROD1, CDC25B, SLC12A2, LRRC4C, LCN1, ETS2, CYP19A1, WEE2, DCD, CDKN1A, STK39, BRIP1, EIF4B, KCNK2, NEUROG2, PPP1R1C, EIF2S1,
CRK, NPM1, GUCY1A1, JUN, HSPB1, PDE4A, MOS, IGF1R, GSK3A, LIMK1, MDM4, PELP1, BID, VRK1, ABL1, VCP, MAPK3, PRLR, KLF16, NEDD4L, DAB2, MYH9, RAG2, AKT2, GAPDH,
CXCR4, RGS7, JUND, CSNK1E, PDE4D, CACNA1B, TWIST1, EGFR, ITGB4, KCNE2, ITGB3, PLIN1, AATF, EPS8, PTK2B, PLK1, NDE1, SYK, MYL9, CTBP1, ATF4, CLCN2, CACNB2, PEAK1, MET,
EIF4E, SRI, FYB1, ACACA, CDK16, CEBPB, CDKN1B, TH, DOK2, FOXO3, CSNK1A1, RHO, NTRK2, BAD, CTTN, CALD1, NAXE, GCM1, SMAD5, LEPR, CSNK2A1, RPS6KB1, IGFBP1, GJD2, BRCA1,
PPP1R12A, H3-3A, CLCN1, GDF9, TRPC4, RUNX2, MAPK8IP3, STK11, PLN, CAMK2A, CSF1R, FOSB, RAF1, STATH, LRATD1, SLC14A2, PGRMC1, KCNK10, RET, CD28, CAMK4, WASF1, SNAI1, APTX, GAB2,
EEF2, TACC3, CRYAB, PRKAA1, CDK5, PKM, CAV1, PPP2R5C, LYN, TFRC, SCN5A, MAPT, ITGB1, PHLDA1, TFEB, STAT1, RB1, EIF4EBP1, PDC, RALB, COPS6, MUC1, LCP1, MAGEA11, PDPK1,
ELF1, MAPK14, KCNJ3, HTT, VAV1, PPARG, MDM2, ATR, EFNB1, SNTB2, MEF2D, EEF1A1, NCF4, LATS1, CLDN3, TBCB, CAD, KCNK3, HTRA2, PAK2, MTOR, PTK2, AR, TGM2, GAB1,
MCU, PLD2, PDX1, OPRK1, BRSK2, RAP1GAP2, PTPRG, TP63, ENO1, MAPK11, FOS, PPP1R2B, MARCKS, WWTR1, TACSTD2, VIM, TRPV1, NDRG1, H2BC3, APOA1, CACNA1E, RAD17, AURKA, GABRB2, TRIP10,
MAZ, CDKN1C, KCNQ1, GPSM2, MAPK1, SCNN1B, KCNJ4, FABP3, KCNJ2, CEBPA, MKNK1, NOS3, PTEN, CASP8, HMGN1, CYLD, PECAM1, LMTK1, BIK, PTPN6, NFKBIA, STAT5B, RIN1, CAMK2D, TARDBP,
SP1, CAMK2G, GRIA2, STAT5A, RPS6KA1, RASSF1, MYBPC3, WBP2, TGFBR1, NBN, FGFR1, TRHR, RELA, ARHGAP5, SMC1A, GATA1, DLC1, PPP2CA, MITF, ERBB3, CHKA, SCNN1G, MYC, AHSG, TBL1XR1,
NECTIN2, BCL2L11, NF2, WASL, PRKCE, SCN2A, YWHAB, PRKD1, SFN, MEF2A, AKT1, RDX, GATA3, ELF3, PCBP1, APPL1, SSTR2, MAP3K11, GNB1, H2BC27P, CEACAM1, PGAM1, BARD1, MAOA, SYN2,
MAP3K5, TNS3, FSCN1, NEFL, DUSP29, JAK2, TOPBP1, PRL, SMAD1, WEE1, CFL1, H3C1, ATRIP, AURKB, HCLS1, PDE3A, PAK4, RBBP8, PDGFRB, GHR, DCLRE1C, ABL2, SLC6A3, ESR1, CCND1,
PDK1, CSF2RB, RMDN3, TNNI3, CHUK, CCNB1, CREB1, TNK2, BCAR1, GATA4, LRP1, MOK, LTB4R, DCC, SRC, ERBB2, DES, PER2, KRT8, SLC1A1, LATS2, PIK3R2, PXN, KAT7, TSC2,
NFATC2, GAP43, SLC12A1, PRKCA, SNAP25, NDRG2, OPRM1, YAP1, DYRK1A, JAK1, EZR, PREX1, PRKDC, RHOA, H3-3B, FLNA, PHB1, PLCG1, IRS1, LIPE, KRT18, STAT6, KCNB1, AGER, LAMTOR5,
FYN, NPHP1, SMAD2, PTTG1, PIK3R1, MMP14, URI1, CGA, CDH5, MYOD1, RGS9, RPTOR, SLC6A6, MIP, CPEB1

Set: female
A biological sex quality inhering in an individual or a population that only produces gametes that can be fertilised by male gametes. (Experimental Factor Ontology, EFO_0001265)
